Relations of Homo sapiens GRIK1 in curated interaction databases, through Pathway Commons

GRIK1 interacts with COPS5 (IntAct) [PMID 35914814]; CYSLTR2 (IntAct/BioGRID) [PMID 28298427]; DLG4 (BioGRID/HPRD) [PMID 12597860]; DLST (IntAct) [PMID 35914814]; DNAJB9 (IntAct) [PMID 35914814]; FLNA (HPRD) [PMID 11943148]; GORASP2 (IntAct) [PMID 35914814]; GRIP1 (BioGRID) [PMID 12597860]; HNRNPL (BioGRID) [PMID 28611215]; HOMER1 (HPRD) [PMID 9069287]; HSP90B1 (IntAct) [PMID 35914814]; KALRN (IntAct) [PMID 35914814]; KCNQ2 (IntAct) [PMID 35914814]; LDB2 (IntAct) [PMID 35914814]; OBSL1 (BioGRID) [PMID 31343991]; PICK1 (IntAct/BioGRID/HPRD) [PMID 12597860, 35914814]; PTPRD (IntAct) [PMID 35914814]; RANBP9 (IntAct) [PMID 35914814]; RNF123 (IntAct) [PMID 35914814]; SDCBP (BioGRID/HPRD) [PMID 12597860]; SEPTIN7 (IntAct) [PMID 35914814]; SIPA1L3 (IntAct) [PMID 35914814]; SNAPIN (IntAct) [PMID 35914814]; SRI (IntAct) [PMID 35914814]; ST13 (IntAct) [PMID 35914814].
GRIK1 interacts with TAAR1 (IntAct/BioGRID) [PMID 28298427]; UBE2O (IntAct) [PMID 35914814]; ZFC3H1 (IntAct) [PMID 35914814]; ZNF592 (IntAct) [PMID 35914814].